Senior-Loken syndrome 5
Xenopus tropicalis, Alliance of Genome Resources disease annotations

A Senior-Loken syndrome that has material basis in homozygous or compound heterozygous mutation in the IQCB1 gene on chromosome 3q13.

Identifier: DOID:0061279
Synonyms: SLSN5
Parent terms: is a Senior-Loken syndrome
Evidence codes: IEA electronic annotation

Associated genes (1):
- iqcb1 (IQ motif containing B1): implicated via orthology, IEA based on IQCB1 (Hsa)
